GO term: epithelial cilium movement involved in determination of left/right asymmetry
Species: Bos taurus
Database: Gene Ontology annotations
Description: The movement of cilia of epithelial cells of the Left Right Organizer (LRO), also referred to as the node in mouse or the Kupffer's vesicle in zebrafish, resulting in the leftward fluid flow across the LRO and generation or transport of a signal which determines asymmetry in an organism's body plan with respect to the left and right halves.
Identifier: GO:0060287
Synonyms: cilium movement involved in determinationof L/R asymmetry
Parent terms: is a epithelial cilium movement involved in extracellular fluid movement; part of determination of left/right symmetry
Aspect: biological process
Evidence codes: IBA biological aspect of ancestor; IEA electronic annotation; ISS sequence or structural similarity

Genes annotated directly (4):
- CCDC39 (coiled-coil domain 39 molecular ruler complex subunit): involved in, ISS; IBA
- CCDC40 (coiled-coil domain 40 molecular ruler complex subunit): involved in, IBA; IEA
- DNAAF11 (dynein axonemal assembly factor 11): acts upstream of or within, ISS | involved in, IEA
- ODAD4 (outer dynein arm docking complex subunit 4): involved in, IEA
